Organism: Homo sapiens
Source: Harmonizome dataset PFOCR Pathway Figure Associations 2024
Set type: pathway
Association: protein-pathway associations extracted from figures in published literature
Measurement: association by literature curation

Genes (11):
BTC, EGF, EGFR, GRB2, PDK1, PTEN, RHEB, STAT3, TGFA, TSC1, TSC2

Set: PMC10967338__F3
Therapeutic tyrosine kinase inhibitors and anti-EGFR monoclonal antibodies in glioblastoma anti-EGFR mAbs bind the EGFR extracellular domain, preventing EGFR dimerization and subsequent activation (Pathway Figure Optical Character Recognition, )
Study: PMC10967338
Link: https://pfocr.wikipathways.org/figures/PMC10967338__F3.html
